Jackson-Weiss syndrome ORPHA:1540
Homo sapiens, Enrichr library Orphanet Augmented 2021

Set type: genes associated with a disease
Resource: http://www.orphadata.org/

Genes (101):
- AC007325
- ADCY5 (adenylate cyclase 5)
- ADGRL3 (adhesion G protein-coupled receptor L3)
- AFDN (afadin, adherens junction formation factor)
- ALDH7A1 (aldehyde dehydrogenase 7 family member A1)
- ANK3 (ankyrin 3)
- ARFGEF3 (ARFGEF family member 3)
- ARHGAP32 (Rho GTPase activating protein 32)
- BBOX1 (gamma-butyrobetaine hydroxylase 1)
- BMP7 (bone morphogenetic protein 7)
- CACHD1 (cache domain containing 1)
- CAMSAP3 (calmodulin regulated spectrin associated protein family member 3)
- CDH1 (cadherin 1)
- CDH3 (cadherin 3)
- CDS1 (CDP-diacylglycerol synthase 1)
- CFAP90 (cilia and flagella associated protein 90)
- CGN (cingulin)
- CGNL1 (cingulin like 1)
- CKMT1A (creatine kinase, mitochondrial 1A)
- CKMT1B (creatine kinase, mitochondrial 1B)
- CNTFR (ciliary neurotrophic factor receptor)
- COBL (cordon-bleu WH2 repeat protein)
- CPE (carboxypeptidase E)
- CXADR (CXADR cell adhesion molecule)
- CYP4X1 (cytochrome P450 family 4 subfamily X member 1)
- DAB2IP (DAB2 interacting protein)
- DDR1 (discoidin domain receptor tyrosine kinase 1)
- DRC11 (dynein regulatory complex subunit 11)
- DSP (desmoplakin)
- EFNB3 (ephrin B3)
- EFS (embryonal Fyn-associated substrate)
- ENTREP1 (endosomal transmembrane epsin interactor 1)
- EPB41L4B (erythrocyte membrane protein band 4.1 like 4B)
- ERBB2 (erb-b2 receptor tyrosine kinase 2)
- ERBB3 (erb-b2 receptor tyrosine kinase 3)
- EYA2 (EYA transcriptional coactivator and phosphatase 2)
- FAM110C (family with sequence similarity 110 member C)
- FAM149A (family with sequence similarity 149 member A)
- FGFR2 (fibroblast growth factor receptor 2)
- FGFR3 (fibroblast growth factor receptor 3)
- FLRT3 (fibronectin leucine rich transmembrane protein 3)
- FREM2 (FRAS1 related extracellular matrix 2)
- GAREM1 (GRB2 associated regulator of MAPK1 subtype 1)
- GPC4 (glypican 4)
- GRHL2 (grainyhead like transcription factor 2)
- ID4 (inhibitor of DNA binding 4)
- IGSF9 (immunoglobulin superfamily member 9)
- KIAA1671 (KIAA1671)
- LRATD1 (LRAT domain containing 1)
- MAGI1 (membrane associated guanylate kinase, WW and PDZ domain containing 1)
- MAL2 (mal, T cell differentiation protein 2)
- MAP7 (microtubule associated protein 7)
- MAPK10 (mitogen-activated protein kinase 10)
- MAPK4 (mitogen-activated protein kinase 4)
- MARK1 (microtubule affinity regulating kinase 1)
- MCF2L (MCF.2 cell line derived transforming sequence like)
- MYH14 (myosin heavy chain 14)
- MYO5B (myosin VB)
- NDRG2 (NDRG family member 2)
- NEBL (nebulette)
- NEO1 (neogenin 1)
- NPNT (nephronectin)
- PATJ (PATJ crumbs cell polarity complex component)
- PBX1 (PBX homeobox 1)
- PCDH1 (protocadherin 1)
- PCDH19 (protocadherin 19)
- PCDH7 (protocadherin 7)
- PCLO (piccolo presynaptic cytomatrix protein)
- PLEKHH1 (pleckstrin homology, MyTH4 and FERM domain containing H1)
- PLXNB1 (plexin B1)
- PPL (periplakin)
- PPP1R1B (protein phosphatase 1 regulatory inhibitor subunit 1B)
- PRIMA1 (proline rich membrane anchor 1)
- PROM1 (prominin 1)
- PRSS8 (serine protease 8)
- PTPRF (protein tyrosine phosphatase receptor type F)
- PTPRT (protein tyrosine phosphatase receptor type T)
- PTPRZ1 (protein tyrosine phosphatase receptor type Z1)
- RBP1 (retinol binding protein 1)
- SEMA5B (semaphorin 5B)
- SEMA6A (semaphorin 6A)
- SHANK2 (SH3 and multiple ankyrin repeat domains 2)
- SHROOM2 (shroom family member 2)
- SHROOM3 (shroom family member 3)
- SLC44A3 (solute carrier family 44 member 3)
- SOWAHB (sosondowah ankyrin repeat domain family member B)
- SOX2 (SRY-box transcription factor 2)
- SOX21 (SRY-box transcription factor 21)
- SOX9 (SRY-box transcription factor 9)
- STOX2 (storkhead box 2)
- SYT7 (synaptotagmin 7)
- TMEM125 (transmembrane protein 125)
- TOX3 (TOX high mobility group box family member 3)
- TRIL (TLR4 interactor with leucine rich repeats)
- TRIM2 (tripartite motif containing 2)
- TSPAN6 (tetraspanin 6)
- VANGL2 (VANGL planar cell polarity protein 2)
- WFDC2 (WAP four-disulfide core domain 2)
- WNK2 (WNK lysine deficient protein kinase 2)
- WWC1 (WW and C2 domain containing 1)
- ZNF704 (zinc finger protein 704)
